RNA polymerase II CTD heptapeptide repeat S2 phosphatase activity
Rattus norvegicus, Gene Ontology annotations

Catalysis of the reaction: RNA polymerase II large subunit CTD heptapeptide repeat--phospho-L-serine (consensus YSPTSPS)(position 2) + H2O = RNA polymerase II large subunit + phosphate.

Identifier: GO:0180006
Synonyms: RNA polymerase II C-terminal domain S2 phosphatase activity
Parent terms: is a RNA polymerase II CTD heptapeptide repeat phosphatase activity
Aspect: molecular function
Evidence codes: ISO sequence orthology; ISS sequence or structural similarity

Genes annotated directly (1):
- Ppp2ca (protein phosphatase 2 catalytic subunit alpha): enables, ISS; ISO
